Gene set: Anemia, Sickle Cell
Species: Homo sapiens
Database: Enrichr library DisGeNET
Set type: genes associated with a disease
Resource: https://www.disgenet.org

Genes (230):
ABO ACKR1 ADA ADCY6 ADORA2B ADRB2 AGT AHSP AKT1 AKT2 ALAS2 ALB AMBP ANGPT2 ANXA2 ANXA5 APOB APOL1 ARAP1 ASS1 AVP BAX BCAM BCL11A BIRC2
BIRC3 BMP4 BRCA1 CAD CALM1 CALM2 CALM3 CAMKMT CAPN1 CASP3 CAT CBLIF CBS CCL2 CD1A CD1B CD1C CD24 CD34 CD36 CD38 CD55 CD59 CD81 COL4A1
COMT COX8A CPLANE1 CRYZ CSF2 CSF3 CTSK CXCL1 CXCL8 CXCR2 CYBB CYP2D6 DECR1 DHODH DLL3 DNASE1 DRD2 DRD3 EDN1 EGR1 EPAS1 EPO F2 F3 F5
F7 F9 FCGR1A FCGR2A FCGR3B FH FN1 FOS FOSB FUT1 G6PD GABPA GAL3ST1 GALNT13 GAPDH GCH1 GDF15 GORASP1 GSTM1 GSTT1 HAMP HBA1 HBA2 HBB HBD
HBE1 HBG1 HBG2 HBS1L HES7 HFE HIF1A HLA-A HLA-DQB1 HLA-DRB1 HLA-E HMOX1 HOPX HP HPGDS HPSE HPX HSP90AA1 ICAM1 ICAM4 IFNG IGF1 IGF1R IGFBP3 IGHG3
IL10 IL1B IL4 IL5 IL6 ITGAL ITGB2 JUN JUNB JUND KEL KL KLF1 KRIT1 KRT90P LIN28A LOC102724560 LRSAM1 MAP6 MAPK8 MBL2 MBTPS1 MCL1 MFGE8 MIR144
MIR214 MIR4432HG MPIG6B MPO MTHFR MUC4 MYB MYH9 NANOS1 NCF1 NFE2L2 NOS1 NOS3 NPPB NPRL3 OR51B5 OR51B6 PC PCNA PDE5A PF4 PGF PLG PPBP PPP1R1A
PRDX6 PRH2 QKI RABEP1 RAPGEF5 RELA RHCE RHD RN7SL263P RUNX2 SAR1A SCD SCN2A SCT SELE SELL SELP SERPIND1 SERPINE1 SESN2 SLC12A4 SMPD1 SORCS2 SPHK1 SPTA1
STK3 SYT1 TALDO1 TBX6 TFRC TGFB1 THBD TNF TNFRSF1A TNFSF14 TRIM21 TRV-AAC1-4 UBIAD1 UGT1A UGT1A1 UGT1A10 UGT1A3 UGT1A4 UGT1A5 UGT1A6 UGT1A7 UGT1A8 UGT1A9 UGT2B7 UMPS
VCAM1 VEGFA VPS51 VWF WNK1
